Transcription factor: RBMX (RNA binding motif protein X-linked)
Species: Homo sapiens
Database: TFLink, small- and large-scale evidence

Targets (8):
- EGR1 (early growth response 1)
- FOS (Fos proto-oncogene, AP-1 transcription factor subunit)
- FOSL1 (FOS like 1, AP-1 transcription factor subunit)
- JUNB (JunB proto-oncogene, AP-1 transcription factor subunit)
- JUND (JunD proto-oncogene, AP-1 transcription factor subunit)
- KIT (KIT proto-oncogene, receptor tyrosine kinase)
- ROS1 (ROS proto-oncogene 1, receptor tyrosine kinase)
- TXNIP (thioredoxin interacting protein)
